Organism: Mus musculus
Source: Gene Ontology annotations
Aspect: molecular function
Evidence codes: EXP inferred from experiment; IBA biological aspect of ancestor; IEA electronic annotation; IMP mutant phenotype; ISO sequence orthology; ISS sequence or structural similarity

Genes annotated directly (8):
- Calm2 (calmodulin 2): enables, IEA
- Calm3 (calmodulin 3): enables, IEA
- Csn1s1 (casein alpha s1): enables, IMP PMID:21789179
- Nosip (nitric oxide synthase interacting protein): enables, IMP (part of negative regulation of nitric-oxide synthase activity; occurs in actin cytoskeleton) PMID:16135813; IEA; ISO
- Tnfaip8 (tumor necrosis factor, alpha-induced protein 8): enables, EXP PMID:28740220
- Tssc4 (tumor-suppressing subchromosomal transferable fragment 4): enables, ISS; IBA; IEA; ISO
- Ttr (transthyretin): enables, IMP (part of retinoid metabolic process; part of biological regulation; occurs in extracellular region) PMID:11036082
- Wdr44 (WD repeat domain 44): enables, ISS; IBA; IEA; ISO

Genes annotated directly: enables, IEA; ISO (9):
- Calm1 (calmodulin 1)
- Cd69 (CD69 antigen)
- Epn1 (epsin 1)
- Erfe (erythroferrone)
- Gopc (golgi associated PDZ and coiled-coil motif containing)
- Hspbp1 (HSPA (heat shock 70kDa) binding protein, cytoplasmic cochaperone 1)
- Nfkbia (nuclear factor of kappa light polypeptide gene enhancer in B cells inhibitor, alpha)
- Prdx4 (peroxiredoxin 4)
- Sqstm1 (sequestosome 1)

Genes annotated directly: enables, ISO (6):
C1ra, C1rb, Xaf1, Calr, Trim15, Usp9x

Further genes annotated to more specific terms (90):
Gabarap, Nck1, Mgrn1, Ctla4, Tacc3, Upf3a, Pdcd5, Stk11ip, Clu, Grem2, Insig2, Sdcbp, Sesn2, Cdkn1a, Dbn1, Dand5, Cabp1, Ywhae, Sag, Ackr5, Adarb2, Pxn, Laptm5, Grem1, Naglu,
Tarbp2, Pfn1, Zar1, Npr3, Cd59b, Spi1, Znfx1, Tmsb15a, Nfkb1, Thra, Znrd2, Cd59a, Casq2, Ttc36, Tmc8, Mdfi, Cer1, Tmsb15b1, Dzip1, Myt1l, Ywhab, Trem1, Smo, Sec14l1, Nfkbie,
Sri, Smad6, Impact, Snca, Tmsb15b2, S100a7a, Kifbp, Inha, Ifit1, Casq1, Hspa5, Ywhaz, Lcn2, Tnfrsf10b, Sfn, Stat3, Sufu, Cd46, Fstl4, Ikbip, Ifit1bl2, Flna, Slc39a4, Ifit1bl1, Hrc,
Castor1, Frmd6, Ywhag, Ddx56, Plin1, Nbl1, Lrrc15, Inhba, Vopp1, Tmsb10, Ackr2, Insig1, Ctnnd1, Brap, Tmsb4x

GO term: molecular sequestering activity
Binding to a specific molecule to prevent it from interacting with other partners or to inhibit its localization to the area of the cell or complex where it is active.
Identifier: GO:0140313
Parent terms: is a molecular_function
Child terms with annotated genes: protein sequestering activity (73); receptor decoy activity (6); metal ion sequestering activity (8); RNA sequestering activity (6)
